error-free translesion synthesis
Nakaseomyces glabratus CBS 138, Gene Ontology annotations

The conversion of DNA-damage induced single-stranded gaps into large molecular weight DNA after replication by using a specialized DNA polymerase or replication complex to insert a defined nucleotide across the lesion. This process does not remove the replication-blocking lesions but does not causes an increase in the endogenous mutation level. For S. cerevisiae, RAD30 encodes DNA polymerase eta, which incorporates two adenines. When incorporated across a thymine-thymine dimer, it does not increase the endogenous mutation level.

Identifier: GO:0070987
Parent terms: is a translesion synthesis
Aspect: biological process
Evidence codes: IEA electronic annotation

Genes annotated directly (1):
- CAGL0D01716g: acts upstream of or within, IEA
